TMEM258
Homo sapiens, miEAA, NPInter mature

microRNAs (13):
hsa-miR-130a-3p hsa-miR-454-3p hsa-miR-4295 hsa-miR-301b-3p hsa-miR-125a-3p hsa-miR-299-3p hsa-miR-3666 hsa-miR-491-3p hsa-miR-301a-3p hsa-miR-326 hsa-miR-125b-5p hsa-miR-330-3p hsa-miR-130b-3p
